# MAX_HCT116_hg19_2 (part 2 of 2)

Organism: Homo sapiens
Source: Harmonizome dataset ENCODE Transcription Factor Binding Site Profiles
Set type: transcription factor binding site profile
Association: gene-transcription factor binding site profile associations by binding of transcription factor near transcription start site of gene in cell line
Measurement: transcription factor DNA-binding by ChIP-seq

Genes, continued:
TGFBRAP1, TTC4, HOMER1, PA2G4P4, SEPTIN9, BCOR, CAMK1D, RPS6, ZNF860, GJA3, IFI30, COMMD1, KDELR3, MND1, TBL1X, MDH2, ZNF324, AFF4, TBC1D13, OSR2, SETD7, MRPL42, AFG2A, GABPB1, SRSF6,
ZFP30, NR4A2, NUF2, PPT1, PFKL, KICS2, ANXA6, ZNF815P, TOGARAM1, SH3YL1, MIR4488, MIMS1, GPX4, TASOR2, ZNF394, MIR1282, LOC100130950, MRPS27, KNTC1, OSTC, C5orf34, RP9P, AEN, CSNK1E, PDCD4,
SRSF1, EPDR1, NEK11, USP42, REEP4, ZNF616, BOK-AS1, NADK, PSMG1, IFT81, LOC344967, SRP68, RPS10, UBL5, NACC1, RRM1, GNL2, PUM3, OGT, ACSL4, ISG20, SCAF8, SNORA9, SMIM14, UTP20,
SNRPG, BNIP3, UBXN8, GK5, RPS8, RPS4X, RPL26, DDX11, SH3BP2, NUP62CL, MIR30B, ATOH1, AP1AR, RYK, USP53, DHX37, BTC, ANAPC13, NSMCE1, SLC2A13, HCFC1R1, CCT3, CEP57, USPL1, RPL17,
WNT2B, MARCHF6, PDLIM1, SORBS1, URB2, TMED1, CHCHD6, LOC100132356, MFAP1, FDX2, LOC728752, RHBDD1, LMNB2, PNPT1, CCND1, ARHGEF10, RPLP0, TRUB2, PLAAT3, CLN6, COL4A6, AREL1, SMC3, FRAT1, PSMA1,
DAP3, EFCAB10, TMEM97, DLEU1, GGH, SLC25A46, SPAG4, GDI2, STARD13, MCM3, TSKU, PLBD2, IPMK, POU6F1, COMMD9, PPP2R3C, CDCA7L, RSL1D1, LSM11, RNF44, ATF3, MET, SP110, CAMLG, THAP12,
SEPHS2, LETM1, INO80C, SLC30A5, GTF3C2, ACTR3B, DDX1, H1-10, POT1, INTS10, WNK1, TFCP2L1, HECA, TAF11, POLR3K, CCDC57, RPRD1A, METAP1D, USP2, HAGHL, SNAPC5, METTL2B, SRM, MRPL16, LINC00242,
CUL5, POLR3H, GCFC2, RAP2C, DEPDC7, SNHG15, PIF1, CDCA4, SYNPO2, SSBP1, YIPF1, NSRP1, RASSF3, TNFRSF10A-DT, DYRK3, G6PC3, CCDC71L, DGUOK, THBS1, PATZ1, LDLR, TTI1, PTTG1, LINC01600, NUDT16L2P,
PRKACB, COMMD10, TBC1D19, TIGD2, HDDC2, SCAI, SPATA24, EYA3, NFKBIZ, ITGA6, NDUFV3, FAM177A1, ARRDC2, RRN3P1, C2CD2, AASDH, RANBP1, FCSK, ETV6, SLC6A6, KIAA1328, PIK3R3, MDM2, HECTD1, SLC25A15,
ANKRD13A, MIR620, C8orf82, CSRP1, PUF60, PCLO, ZNF500, TAOK2, CCNDBP1, TBC1D12, QSER1, INKA2, ATF4, FXN, PIGL, KCNN4, POLR1G, CHCHD2, MIR18A, PPHLN1, ANKRD49, PSMD7, SLC75A1, GUSB, NSD2,
GPRC5A, PRMT2IP, GPR180, C5orf63, HDDC3, CLDN9, TCP11L1, NAA25, ADIPOR2, UTP3, C2orf68, B4GALT1, IARS2, DNAJC3, DFFB, RMC1, CCDC77, NRG2, ADNP, PITPNC1, R3HCC1, FRG1, SMG7-AS1, PHPT1, TPP2,
RAD9B, ZNF248, PSMG4, HDAC4, OSGIN1, GPS2, PSMA5, C4orf36, OXSM, RAMAC, AGBL5, LYAR, URGCP, KAT2B, RPS20, COMMD4, FBXL13, ZFP1, BLTP2, MAL2, MTERF4, CRLF3, CDKN2C, LOC100288846, SIAH2,
SOX12, GJD3, AP2B1, USP13, CD55, PKP2, SMURF2, CNNM4, LINC01559, PLEKHG3, SLC25A12, EIF4EBP1, KIF23, GGA1, AGFG2, IFI27L1, AHSG, TMEM221, LOC100131496, ABRAXAS1, IQCB1, IRGM, USP37, ZBTB44, AP3S1,
MIR1915, TSPAN12, GTPBP4, RNASEH1, NEK9, ZNF33A, CUL9, SUPT16H, NUP93, BCS1L, NKX3-2, ZFYVE27, CCNE2, UBE2C, JUNB, CRTAP, TLN2, TGIF2-RAB5IF, MRPS35, PBRM1, DOLK, POLR1B, PTHLH, RNASEH2A, INSR,
LDHB, PDIA5, TYMP, AHR, COLGALT1, CCDC90B, C9orf72, FAM241A, EDRF1, COA6, GK, GTF2F2, MATR3, LNPK, NUDT15, EI24, KANSL3, ELMOD2, SLC35E3, HMGN3, PAIP1, PSAT1, NCOR1, C3orf80, ZBTB2,
TERT, ST3GAL1, PICALM, RCAN1, CD58, FAM221A, PRICKLE3, GTPBP2, PHF20L1, ZNF789, NOL7, MTTP, CAMSAP1, NRARP, MGAT2, MCM4, TMEM33, C5orf24, SUB1, ELAC2, MIR17HG, MGST1, BMP6, HERPUD2, FKBP3,
LY6K, CEMP1, RAB3GAP2, RPS4Y1, PPP1CC, CBX3P2, CORO7-PAM16, CCN1, COQ9, MEAF6, GNL3, B4GALT3, TATDN2, DSCC1, NUAK2, SGO2, GM2A, UFL1, MYO5C, TRMO, POC1B-GALNT4, SPRY1, LOC93622, DGKE, P4HTM,
BRWD1, SPIN4, PFDN4, EIF5B, GPAT3, ARHGEF39, CCPG1, ECE1, SYNRG, TP53, MED11, RNF130, ZNRF3, RPL7A, GOLGA3, ZNF35, PDS5A, SLC25A29, ZNF764, CPA4, LOC286190, HOXB6, IREB2, ECHDC1, METTL21A,
E2F3, STT3B, MTRR, MIR762, PAFAH1B3, KPNA1, SNORD50B, FBXW9, MMACHC, KLHL32, LRIG3, CAVIN3, CUTC, SNAP29, GCSH, NETO2, SLC25A5, P3H2, COPS9, APP, DNAJC1, UBE4A, SNX5, RNF32-DT, NPM1,
KLHL9, SPHK2, MFSD12, NPDC1, BRIX1, FAM171B, BCL7B, LARP4, PAH, CCT8, CHTF8, BTF3L4, MRPL36, WDR41, EDF1, POLR3D, NEIL2, CCDC137, DTD2, TRIM59, ZNF416, NSMCE4A, MIR1915HG, PHOSPHO2-KLHL23, TIMM44,
SH3GL1, RPS15A, SLC39A13, GPD1, TSEN2, ABCB6, SAV1, TFAP4, ZNF600, SMIM26, SEC24D, TNFRSF10D, PILRB, SGO1, PINX1, DNPH1, SDK1, TMEM25, ULK2, PXDC1, CENPH, GPN1, ADRA2B, CCDC85B, MIR554,
KRI1, NDUFAF5, SLC50A1, EMC3, XK, STX16-NPEPL1, CLCC1, TFPT, JMY, RCBTB1, SIDT2, TMED3, LRRC1, ACAD9, LOC100507373, C2CD4A, BEST4, SFSWAP, SCARNA2, FANK1, GOLGA5, SEPTIN10, POC1A, C7orf25, CLCN7,
PRDX2, PKP4, M6PR, PITPNA, STARD9, ZNF37A, KCNC4, NOP14, ZNF502, PAN3-AS1, MIF4GD, HR, SNX30, HTR5A, RADX, PWWP3B, PFKP, RPL36A, MIR200C, ALKBH4, SLC30A1, TMEM177, INTS1, SRRD, AHI1-DT,
MIRLET7BHG, STEAP1, PERP, TSEN15, ADGRE5, LOC646903, MFAP3L, BUD23, PPM1K, RPL27, PIH1D2, TMC5, PMS2P1, SCAF11, BMP8A, BTN3A1, LIMD1, TTC3, STK35, SYDE2, SLC60A2, YKT6, RBM26, HSPB1, MAP4K3,
MYO1B, ATP6V1C1, FAABTP, NALF2, LUC7L2, CREG2, COBLL1, PTPRG, PRPF19, AUNIP, ZNF318, CCT7, PCNP, CYP20A1, MTMR1, CRY2, GPD2, LOC100131691, FAM124A, CATSPER2P1, DNAAF6, RTKN, NUP205, DDX54, RPP40,
RPL4, C4orf51, ADA, ALDH2, GTF2H1, CCDC186, TATDN1, RPL38, EIF2S3, RAC1, RPS3A, TERC, PTPN4, CBR4, XPO1, WARS2, CTU2, POLH, BRI3BP, PGAP2, PKN3, PLEKHN1, POLR2D, NANS, TRIP13,
CDC73, RARS2, HIBADH, ZNF263, KMT2C, MOCOS, TMEM42, TRIP6, APOA1, EEF1D, LOC100506469, TXN, HSPA4, PHLPP1, SLC38A9, GLOD4, SLC39A1, LINC03042, NEU1, MRPL35, RUNDC3B, RHOG, ZC3HC1, MISO1, WEE1,
NR1D1, NUP88, HNRNPL, MTHFD1, POU2F1, PROSER1, ABCA1, CHMP3, WDR70, DTX4, CLDN16, RUSF1, PEX3, NCAPG, GTPBP10, ASPSCR1, SLC35A5, NUP37, ZFX, ESF1, KLHL7, RAE1, SNORA67, OSMR, POMP,
CHSY1, NAMPT, RIOK2, MAK16, SH3BGRL2, CHP1, FGFR2, TCHP, GFOD1, KLHL11, SRBD1, GIT1, PRDX6, CENPBD1P, ANAPC7, SUPT5H, PRKCH, CRABP2, USH1G, EZH1, GRWD1, PER3, PER1, TIMM10, RNF115,
KPNA5, SRSF8, PANK1, MIR3913-1, ZNF282, ZBTB10, CEP295, MNAT1, PHIP, CST6, CREBRF, CERS6, GFM1, SMPD4, UNG, C21orf91, RDM1, PARP12, ABCA3, MRPL51, SNRPA1, UXT, SNORD55, MAP2K2, AEBP2,
COL6A4P1, MAP3K15, RRAGA, DIABLO, ENY2, CCDC110, MIR3613, DCLRE1C, NR4A3, NT5C2, PPIF, UCKL1, AGL, N4BP2, MRRF, POLR2I, UNC79, LAMTOR2, RAPGEFL1, ZNF114, LOC283332, NBN, TM9SF4, ASB5, ABCD4,
EXOC3, ATRIP, PPP2R5C, GUSBP11, CCNT1, RDH13, GNPDA2, LONRF3, CDKN1C, CEP43, TOMM70, BCL7A, SPPL3, RXRA, PIGP, SNAPC1, TMEM255A, TRAPPC12, HDGF, BAZ2A, FOSL2, CHRAC1, TOMM34, LUC7L, ACBD6,
MCIDAS, IFT57, RSAD1, SUGCT, AVEN, TBL1XR1, RRP9, SNORD26, PRCP, PVT1, ZNF696, ZNF692, DHRS13, TRMT1, STRN, TICRR, TMEM186, MGST2, TOMM22, EIF5A2, RELCH, RRP12, AMOTL2, HPS3, DNAJC11,
DDX51, SAMD13, PTPRS, SPINT1, APEX2, ANAPC10, HILPDA, SGF29, CZIB, BRD10, SHROOM1, DHX9, CIMAP1B, CC2D2B, RFC3, MAMLD1, C20orf96, PRDM15, CUL4A, SRFBP1, SLIRP, BTG3, GHDC, CEP85, DRC9,
ZNF214, PPM1G, SLC25A20, TNFRSF10C, IFIT5, AFF1, NABP1, KDM5A, MLLT1, ZFHX4, KIF27, CCDC171, ZIC5, HNRNPR, UCK2, AP1S3, SULT1A1, XXYLT1, LOC100134368, GRK4, CDC42EP3, MACC1, HYPK, STK25, PRKAR1B,
PGM2, SURF4, FLT3, EIF3H, GNAL, ECE2, PEMT, OSGEP, SF3A3, SS18L1, TSLIG3A, NT5DC2, FPGS, WDR18, NSD3, NRF1, PDE8A, DNAAF8, HSF4, XPO6, MSH6, LOC100288974, ACTMAP, RPL18A, LIN28B,
SLC18B1, YME1L1, SLC9B2, NFE2L1, TSPO, MRPL30, MTARC1, SCN5A, RANBP17, SIRT5, NUDT19, TJP2, PAXBP1, PUS1, ACOXL, TRAPPC13, UBE2N, CMPK2, PDF, YTHDF2, RRN3, ZNF280D, EPCAM, SNORD76, DIXDC1,
PFN2, PEDS1-UBE2V1, PON2, KRTCAP3, KSR2, MNX1, NIP7, CAV1, EXTL2, PDCL3, EMD, OAF, NOS3, ORC3, PWP1, CDC123, SREK1, MIR1908, LENG9, PRDM10-DT, PRR19, CPT1A, STX11, CDCA7, SLC33A1,
SNORD96A, PER2, ASH2L, FRAT2, TIMM21, ZNF843, LBR, MTMR10, LINC00475, DUT, H6PD, AP1S2, DCLRE1B, ZBTB14, CNPY3, UBE2D4, PITX1, NOL6, TMEM43, BRME1, ATP5MC2, IL13RA1, USP43, NSUN2, SLC25A51,
PLEKHJ1, EXO1, FBXO41, RITA1, DEFB135, PEX10, ERLIN2, PIGW, MRPL3, ST3GAL5, XBP1, RANGAP1, LOC440028, USP14, BOLA1, CCNP, OSER1, MEST, KPNA2, SKA3, GPR39, TRAPPC10, ERI1, LOC100507053, SNRNP48,
TIGD7, CORO7, TSPAN4, DCTN5, FAM120C, ITFG2, CDKN2A, ALG13, DNPEP, SYT5, NUP188, FAM162A, PSG9, AKAP11, ZNF292, NEURL1, GCDH, P2RY13, PIK3IP1, CAPN7, RIOX2, ELAPOR2, TTPA, VPS35L, FAF1,
KDSR, COL4A5, BPNT2, DLG1, COX10, DDX10, KLF15, KCTD12, BHLHE41, TM7SF3, VWA8, NDUFAB1, GOLM1, GXYLT1, HOXA11-AS, TMEM38B, HMBS, U2AF2, CGB5, UBFD1, ARL6IP5, ARL5A, TNPO2, RAB11FIP1, PSTK,
FZD2, GAL, STAG2, MYDGF, STPG2, NUDT8, KIF20A, TRIM65, TMEM237, MYBBP1A, CAAP1, DYNC2I2, IDH3G, QSOX2, SPMIP3, SMS, FOXK1, ATG2B, RPL32, PLK3, CEBPD, DANCR, NECAP2, SFR1, OTUD1,
RFX5, GLB1L2, NUDT14, RNF135, ARAP2, ENAH, UTP25, TRMT2A, RACGAP1, ARV1, UBA6, HES1, ERMP1, GTF3A, GLTPD2, UGGT2, DCK, ALDH3A2, MATCAP2, ARF4, PPAN-P2RY11, PC, ZCWPW1, ATOH7, DHX15,
SMAGP, FUT4, LAPTM4B, TMEM131L, CCDC121, RETREG2, CPE, ME2, AHCYL2, FOXO1, ZNF594, ZNF84, ENO3, JADE2, KRTCAP2, LNX1, SYNCRIP, DPH2, TGIF2, CDK6, P2RX5, TRMT10C, CACTIN, CNOT9, MASTL,
HLX, PLD6, PDCD11, MRPS17, OBI1, GINS3, SYPL2, CD8A, PI4KA, CCDC6, SENP3-EIF4A1, PHKA1, MXD3, ANK2, TSPAN13, ASCC1, DNAJB4, EVPL, PDP2, PYY, TOMM20, STX4, NOL11, SLC37A4, DOK1,
ARMC10, TBC1D5, MTR, SMC5, TIMM17B, CCNO, ZNF613, TCFL5, CNPY2, MIR4707, TUBGCP3, P3H4, FCF1, THRB, CCDC126, ELAVL3, SOCS7, BMPR1A, MTCH2, NCKAP5L, LOC554223, RRP15, SDC1, MTG2, MICAL3,
WDR74, DCBLD1, DYRK1A, DENND1B, SFXN4, LOC145783, STON2, YAP1, BCAT2, ZNF518B, RFC2, RCN1, EIF2AK4, RNPS1, MTG1, FAM110A, LSS, HIGD2A, PELP1, WDR75, LMNB1, NMT2, TM4SF19, SEC24B-AS1, DOP1A,
ZC3H11A, PDK1, MPPE1, LSM10, MIR17, LIG3, TMCO6, PMPCB, ZBTB8A, TNKS2, MIR3649, FOXRED2, MIR3939, IGF2R, QTRT2, UNC13B, NAT10, STARD7, CRH, FKBP5, MYCBP2, HIRIP3, POLR2M, FBXO45, URB1-DT,
AK7, PRDM5, SETD2, ABCA12, NFKB1, ELAC1, SINHCAF, TM2D3, MIR132, PPP4R2, ZNF473, EDN1, NOP10, APEH, RAPGEF3, HARS1, TM2D1, RABGGTB, UTP11, CXXC4, ZNF620, MXD1, PLIN2, PEX6, NOL10,
SNORA71D, C1D, TM9SF3, DRG1, CENPI, TOP1, IVNS1ABP, NUP50, TRAPPC4, D2HGDH, HOXC13, PEX5, CFAP61, ATP5F1E, SPOUT1, MEX3D, EPHA1, INTS8, MORC4, TXLNGY, ICA1, RHOBTB3, TSNAX, REEP3, GIN1,
MTMR9LP, ZC3H7B, NCAPH, HEXA, ANKRD19P, CDON, WDR36, ATIC, NPNT, ATF1, SLC35F3, SNORD28, SEC31A, CCDC107, LMBRD2, HDAC2, UFSP1, NOP16, DYNLT3, ESD, TJP3, ZBTB25, ZFP91-CNTF, SMAD5, PFKFB3,
ALYREF, DTYMK, CHST12, EFEMP2, MAFG-AS1, PIBF1, ISM1, CASP2, POLR2L, CAMK4, SERPINE1, DCTPP1, MIR423, FAM161A, POGLUT2, CMTM4, EIF4E2, PGAP6, LAMC1, ZNF721, CCDC180, UNC13A, P2RY2, BRK1, ZBTB24,
OXCT1, KIF14, FAM201A, LCLAT1, SSBP4, FKBP9, KCTD5, PRAF2, SNORD68, TRIM45, UEVLD, MAPK1, EIF4B, WDR27, MIR4683, CPLANE2, C1GALT1C1, CR2, SMC1B, GYG1, SNORD12B, EAF2, TLCD5, DYM, PLEK2,
ZFR, GDAP2, SPR, WDR19, ZBTB1, DUSP7, ELP2, TRAM1, TMEM106B, KIAA1143, BICD1, ADAMTS14, SNORD16, DCAF16, FAM227B, UBE2V2, HSPG2, HSBP1L1, C2orf76, MTUS1, RDH11, POLE4, RSRC1, H2AC11, TINF2,
LINC00235, NDUFAF1, IL6R, INPP5A, RPL10, SLC9B1, TMEM102, SNORA48, TLR5, LCORL, TMEM184A, PRPS1, RSRC2, HMOX1, OTOP2, C1QTNF2, DOCK1, TAF9B, TIMM22, PM20D2, RIDA, TXNDC12, PIP4K2B, CARS2, LOC652276,
PSMB10, MATCAP1, RNU11, WIPI1, ASCC3, RBM3, HSPA9, CTNS, ATP6V0D1, C9orf40, ILF2, OTUB2, LOC100507501, LSMEM1, CAMKK1, RPL23, HIVEP3, RHEB, ICAM1, ATRAID, MREG, BUD13, SLC38A6, CENPP, RGS5,
MRPL48, COA3, NCAPD2, HYAL2, NDUFB9, SAYSD1, MARVELD1, LRPPRC, FBF1, PUDP, SLC49A4, CPNE8, HOTAIRM1, PMS2P4, RFX3, SPRYD3, DKC1, DSCR9, FAM133B, TBC1D9, NDFIP2, FAAH, DLL4, LATS2, TSEN54,
AMDHD2, CYP51A1, MYBL2, WDR90, CD320, BCKDHA, FKTN, NLRP14, MSTO1, TXLNA, VDR, EFTUD2, SLC37A2, SRSF7, USP3, TUBGCP4, VTA1, CLUH, SNHG8, TCN2, GTF2H3, STEAP3, BOK, YTHDC2, TAGLN2,
DHODH, CCNJ, ATAD3B, PIGO, ZSWIM7, PPIE, TMEM116, LACC1, FITM2, MPG, TXNDC16, NMI, FOSL1, DUSP6, COPS8, ZFYVE28, SCFD2, TSFM, ARID2, APBB3, SERF2, MC3R, ZC3H8, CGB8, KRR1,
CCS, RAD1, SNORA24, WDHD1, PDE7A, PGPEP1, SLC37A3, LACTB2, L2HGDH, LMBR1, CXorf58, NSMAF, RPS13, CTIF, MTHFD2, SLC38A2, POLR2B, FAM174C, TARBP1, SNORD12C, EN2, G2E3, ATP5MK, VCPKMT, CENPU,
FAM111A, CYP2R1, PRDM1, NOC3L, SLC25A38, EXD1, CCDC88C, MTFP1, ANAPC1, TRIM44, DBP, PES1, NIPSNAP3A, SLC7A6OS, RAP2B, SCAF4, LOC100506713, STK10, MAST2, YTHDC1, CLN3, LAP3, C1orf53, PPFIA3, NATD1,
NCK1, KTN1-AS1, CADPS2, FANCM, G3BP2, RPL18, PRKAR2B, GMEB2, LRFN2, FANCA, QTGAL, TBC1D25, EIF3D, RPRD1B, NDUFB2, TADA1, PMVK, YBX3, PPM1B, UBE2M, FBXO15, PNMA1, CLK2, SCAP, HNRNPH3,
IL4I1, DDX24, CAPN15, TMBIM1, STOM, XRCC5, OSBPL1A, LRIG1, ITPA, ASRGL1, DHX33, GABPB1-IT1, FGFBP3, ATF6, YBEY, MIR3199-1, RMP64, LYPLA1, ZNHIT2, BLOC1S6, DYNLT2, TBCEL, ARMCX5-GPRASP2, ZNF507, RLIG1,
BCAR1, LMCD1, H1-2, RORC, KATNB1, SYK, TRPC4AP, MRPS25, NUCLEOLIN, TAF6L, CDC42EP2, AP4B1, PALD1, GALNT14, CLNS1A, POLD2, SNORD18A, GPATCH2, ZMAT1, CREBZF, BZW2, NUP210, PRPF18, DNAH14, UBE2Q2P1,
MYPN, LRRC56, HSPA6, SNRPF, CFAP410, NAV1, BCL2L11, SLC7A11, HMGB1, IQCH, ZCCHC2, HBQ1, TEF, INTS6L, UBR7, RAD51C, RAB2A, B4GALT2, LRP8, SHQ1, EIF3G, LAMA3, OGG1, CDC16, C6orf120,
PLCB4, SHTN1, ELL3, CCDC9, RAB27A, MSTO2P, TSHZ1, SNORD54, LOC728730, PGP, PEX26, GTF3C3, SELENOS, ZKSCAN8, PYCR1, CTHRC1, TYMS, RIBC2, GAS5, RTN3, POLR2K, IL31RA, KLF9, COMMD6, ZNF747,
RNF125, PRP4K, SNORD25, SP140L, GON7, NR2C2AP, UQCC3, RPL24, KIF26B, HNRNPA1, FOXF1, MIR3621, TMEM123, PISD, SLC9A2, FYCO1, HM13, EZH2, METTL26, WDR5B, STAG3, MTIF2, NEMF, NHS, MAGED1,
KMT2D, LUC7L3, SMCHD1, FBXL8, RBM43, ATL3, KLHL23, KDM7A, AHI1, TSN, VPS37B, CCDC159, LINC00511, DCUN1D4, STX2, ARRB2, ABCF2, MFSD6, SECTM1, NACA, BLZF1, GGA2, PRR14L, BTBD7, CAMKK2,
ZNF48, RAB11FIP3, FANCD2, CENPV, SNORD58B, NBPF15, RPL37A, TRIP12, SERBP1, TLE1, WDR89, COMMD3, SLC3A2, SRD5A1, PPM1H, ADCY4, ULK3, KRTAP2-4, SLC12A2, CYB561, MSL3B, KREMEN2, SERTAD2, DNAJC9-AS1, RTL8A,
DPH1, HSF2, ZNF142, HERC5, ZBTB11, PNPLA3, NDUFS1, CBX1, MIR4453, TRIM2, SPTY2D1, MGRN1, PNPO, ATP6V0E2, SULT4A1, HLCS, ATG12, SETD4, IKZF3, ACOT9, SLC39A10, ZNF518A, GNPNAT1, MDN1, LOC100505549,
CS, RCOR3, MIR425, ANKLE1, PATJ, MAZ, GBE1, NGLY1, ABHD12, GCLC, IRAK4, HAUS1, AKR1A1, COX16, MCOLN1, ID1, C1orf74, SLC25A30, IPO4, FGF3, HYMAI, ACBD7, FBXW7, BORA, RPS6KA5,
ITPRIPL2, BIRC3, PDPR, EIF2A, SF3B3, CIAO3, GRID2, PLK1, S100A14, CEBPA, LRRC8D, TSPAN3, SNHG32, PIAS1, MAGOHB, EEA1, SNORD27, FGFBP1, RPL35, TADA2A, H4C4, MSH2, DHX35, CDK4, VMA22,
HPRT1, FANCB, SNORD36B, PTER, ZNF783, PABIR2, DCAF17, TAF12, E2F8, TCERG1, MRTO4, C15orf61, SEPTIN11, MORF4L2, DGLUCY, WDR20, SLC19A2, ZNF644, RPL21, ACACA, NTSR1, EML4, FANCF, USP4, URGCP-MRPS24,
NLN, CTDSPL, CCAR1, PPP4R1, ACY1, ST7L, PCOLCE2, PPP1R13L, SNAI2, LINC03040, ZHX2, SKP2, ACOT7, SNU13, ZNF628, LTN1, CDK8, MIR4453HG, MC1R, HRAS, RABL2B, ZNF274, PARM1, COX7A2L, PRR5-ARHGAP8,
DNAJB9, IL15RA, SCMH1, ELK4, PPA2, MIR375, GEMIN8P4, HNRNPU, PCNA-AS1, LOC100506746, SET, MRPS16, TSLIG1, EIF2S1, SUPV3L1, LAD1, DRG2, TOR1A, ZNF7, CDC42SE2, CYP1B1, TFB2M, ARFGAP3, ATP7A, CENPE,
CHRNE, YIPF3, FAM13A, TENT5A, UBALD1, GTPBP8, NR2F2, ZCCHC3, NAA50, THAP7, PSMC4, ZNF496, NOL12, DHX34, DNAJA2, PDK3, SNX9, PRNP, SNORA7A, RASAL2, SLC29A3, TPGS2, DARS2, TRIM14, PRIM2,
RNF8, ANTKMT, PHF14, EZR, CBFA2T2, CFAP68, RBM12, SF3B1, RNASEK-C17orf49, DIMT1, ST3GAL3, GATD3, BHLHE40, RCL1, DOT1L, OXLD1, POLR3C, ATP6V0A2, GOLGA8A, ZDHHC8, METTL3, FABP5, ZNF684, YES1, DIPK2A,
MIR4523, STYK1, NDUFAF4, PRKDC, ACCS, LOC100499489, UFSP2, STEAP2, DDX59, NUDCD1, MBTPS1, SRPK1, NDUFB6, TSNAX-DISC1, SLC7A6, ACOX3, MPV17, COMMD2, MAP3K10, VMA21, SPNS1, INO80E, RCC2, SPG11, ALKBH8,
OLA1, GGACT, ADAM22, NUP153, UTP14A, URB1, STK26, PAN3, CDHR2, CDC42EP1, ABCB10, CACNB3, ATP6V1B2, ERCC6, TRIB2, IFIT3, PRKAB1, STOML1, NAGA, ZNF33B, DTD1, TMEM161A, YBX2, BTAF1, AP3S2,
SEMA6A, GFER, H2AC14, ARHGAP40, MMAB, MIR3165, FBXO25, RPL31, C6orf132, NDRG1, RPS25, FHIT, ENTREP1, ANKRD13D, SLC19A1, SFT2D2, RPUSD2, RBM28, ANKRD12, CBX5, CABLES1, TMEM138, FBXL2, ADCK1, SEC24B,
FNDC3B, H4C11, SFT2D3, ZNF497, CCT5, SFN, MCRIP2, TONSL, SMIM19, AMER1, LOC100506844, SLC16A9, C9orf43, TRMT61B, DDX28, GSPT1, PTP4A1, SLC20A2, RPL15, SLC1A5, LOC100505795, C3orf52, ELK1, EIF2B5, R3HDM1,
POLB, UBE2G1, BIRC5, SPEN, PTCD3, POLE2, DEPTOR, PTGR3, UBE2S, RELL1, HPS4, AMN1, UQCC1, LOC153684, RRM2, CELSR3, CC2D1A, SMDT1, DRC4, LOC389247, FEM1C, IFT56, TST, FOXP4, OTULIN,
TM4SF19-DYNLT2B, GOT2, PRSS3, SLC25A17, ZNF460, EED, IPO7, TMEM248, SPINDOC, FOXN2, NDUFA1, HCG11, RNF217-AS1, DMAC2, RNU6ATAC, RRAGB, EPB41L4B, RPAIN, CDKN2B-AS1, DPY30, MAT2B, SLC30A6, SFMBT1, TARS3, OIP5-AS1,
DHPS, NT5C, PMPCA, ENO1, LOC100630918, FABP5P3, MTERF3, DGAT2, IMPDH2, C1orf226, CITED1, JCAD, B3GAT2, SLC7A5, RNF157, ESR2, UBXN1, ACVR1B, AURKB, EXOC3-AS1, PEDS1, QTRT1, B4GALT4, TFAP2C, PA2G4,
CIMIP2C, SYCP2L, RPL13, CD24, RWDD2B, CHDH, LGALS8-AS1, RPL19, MMAA, FBXO30, RFT1, TMEM165, SMG7, NAA10, STX18, DNAJC12, CEP63, VDAC2, PFN1, APMAP, THOC1, TIMM13, RPL29, CCDC15, CFAP20,
CRLS1, TRIM46, STIP1, NOTCH1, PIERCE1, MAP2K1, NADK2, ADI1, SELENOH, KPNB1, COA4, CCT2, RPL41, RMDN3, SNRK, SMIM12, PPID, DHRS12, NPRL2, PON3, VSNL1, SDR39U1, TM9SF1, NOPCHAP1, TNFRSF10A,
GPC3, CMSS1, ATXN10, ECSIT, CCDC86, LONP1, ZNF26, SNORD101, DDIT4, VWDE, ARB2A, VKORC1L1, CHMP1B, HNRNPAB, PRADC1, ALG3, MT2A, IMP3, DAZAP1, PRPF39, ULBP1, EGLN2, CUX1, USP11, NIFK,
LOH12CR2, DFFA, PIGN, KNOP1, SUPT3H, IDH3B, DUSP14, CAV2, H1-10-AS1, GADD45GIP1, MPLKIP, ASNS, MED10, SEC24A, GRIN2B, DCAF11, SLC29A2, TLR3, STX10, SDHAF3, MUC1, USP28, FLJ13224, SNHG1, CLASP2,
MIR193A, IRX4, DEK, RPS16, FH, GLUD1, TMEM64, GMFB, ZNF146, ZNF180, PLA2G4A, EIPR1, RPL7L1, MIR141, SIL1, DDX56, OR1A1, TBX6, EXPH5, COX18, MICAL2, CETN3, SKIC8, CFD, RNF144B,
ANKRD18A, FBXW2, ZNF770, LRRC3, SURF6, MUC2, MAN1A2, SPPL2B, THNSL1, MIAT, CDK5R1, DNLZ, JADE1, ATP6V1A, ATP2A1, PODXL2, MARCHF5, PAK1IP1, DIS3L, LTAP1, ING4, AP1M2, YPEL1, TIGD5, RFNG,
ELOVL3, CIDECP1, MSL2, ZCCHC4, MPST, ANKEF1, ANAPC5, ESCO2, GALNT7, VPS45, FAM241B, TMX4, E2F1, ZNF451, PBDC1, GNS, SETDB1, CCNB1IP1, MPDU1, HNRNPUL1, MBNL1, MAML3, TBCA, NFE2L2, PCOTH,
POU3F1, ZNF148, GPR137C, NEK3, SLC1A3, H4C16, RASIP1, PGGT1B, ANP32B, SRPX, EEF1B2, DNAAF5, GBA1LP, ODC1, VASP, FAM24B-CUZD1, TMEM135, POLR1F, ACP1, RBM8A, UBAP2L, MPZL2, GPALPP1, STYXL1, C1QL1,
DCAF10, SLC16A6, FZD8, H2BC15, CYB5R2, SNORA21, MIRLET7A2, TBC1D15, CRACR2A, MYO19, NRP1, HNRNPF, NIPA2, MEMO1, ANLN, LOC284865, CAGE1, SNORD95, KIF2A, TES, HOXA4, TRMT61A, TSTD2, JAG2, SCML2,
HIRA, SLC6A17, SACK1F, LOC100505782, ACVR2B, ARMC6, LEKR1, EEF1E1-BLOC1S5, TRPM6, SQLE, GON4L, SLC6A9, GFI1
